# PC(14:1(9Z)/20:3(5Z,8Z,11Z))

Organism: Homo sapiens
Source: Harmonizome dataset HMDB Metabolites of Enzymes
Set type: metabolite
Association: protein-metabolite associations by manual literature curation
Measurement: association by literature curation

Genes (77):
- ABCB4 (ATP binding cassette subfamily B member 4)
- APOA5 (apolipoprotein A5)
- ARFGAP1 (ARF GTPase activating protein 1)
- ATP10A (ATPase phospholipid transporting 10A (putative))
- ATP10B (ATPase phospholipid transporting 10B (putative))
- ATP10D (ATPase phospholipid transporting 10D (putative))
- ATP11A (ATPase phospholipid transporting 11A)
- ATP11B (ATPase phospholipid transporting 11B (putative))
- ATP11C (ATPase phospholipid transporting 11C (ATP11C blood group))
- ATP8A1 (ATPase phospholipid transporting 8A1)
- ATP8A2 (ATPase phospholipid transporting 8A2)
- ATP8B1 (ATPase phospholipid transporting 8B1)
- ATP8B2 (ATPase phospholipid transporting 8B2)
- ATP8B3 (ATPase phospholipid transporting 8B3)
- ATP8B4 (ATPase phospholipid transporting 8B4 (putative))
- ATP9A (ATPase phospholipid transporting 9A)
- BDH1 (3-hydroxybutyrate dehydrogenase 1)
- CEPT1 (choline/ethanolamine phosphotransferase 1)
- CHKA (choline kinase alpha)
- CHPT1 (choline phosphotransferase 1)
- CLC (Charcot-Leyden crystal galectin)
- LCAT (lecithin-cholesterol acyltransferase)
- LPCAT1 (lysophosphatidylcholine acyltransferase 1)
- LPCAT2 (lysophosphatidylcholine acyltransferase 2)
- LPCAT3 (lysophosphatidylcholine acyltransferase 3)
- LRAT (lecithin retinol acyltransferase)
- LYPLA1 (lysophospholipase 1)
- LYPLA2 (lysophospholipase 2)
- MOGAT2 (monoacylglycerol O-acyltransferase 2)
- PCTP (phosphatidylcholine transfer protein)
- PCYT1A (phosphate cytidylyltransferase 1A, choline)
- PCYT1B (phosphate cytidylyltransferase 1B, choline)
- PEBP1 (phosphatidylethanolamine binding protein 1)
- PEBP4 (phosphatidylethanolamine binding protein 4)
- PEMT (phosphatidylethanolamine N-methyltransferase)
- PITPNA (phosphatidylinositol transfer protein alpha)
- PITPNB (phosphatidylinositol transfer protein beta)
- PITPNM1 (phosphatidylinositol transfer protein membrane associated 1)
- PITPNM2 (phosphatidylinositol transfer protein membrane associated 2)
- PITPNM3 (PITPNM family member 3)
- PLA2G10 (phospholipase A2 group X)
- PLA2G12A (phospholipase A2 group XIIA)
- PLA2G12B (phospholipase A2 group XIIB)
- PLA2G15 (phospholipase A2 group XV)
- PLA2G1B (phospholipase A2 group IB)
- PLA2G2A (phospholipase A2 group IIA)
- PLA2G2C (phospholipase A2 group IIC)
- PLA2G2D (phospholipase A2 group IID)
- PLA2G2E (phospholipase A2 group IIE)
- PLA2G2F (phospholipase A2 group IIF)
- PLA2G3 (phospholipase A2 group III)
- PLA2G4A (phospholipase A2 group IVA)
- PLA2G4B (phospholipase A2 group IVB)
- PLA2G4C (phospholipase A2 group IVC)
- PLA2G4D (phospholipase A2 group IVD)
- PLA2G4E (phospholipase A2 group IVE)
- PLA2G4F (phospholipase A2 group IVF)
- PLA2G5 (phospholipase A2 group V)
- PLA2G6 (phospholipase A2 group VI)
- PLB1 (phospholipase B1)
- PLCD3 (phospholipase C delta 3)
- PLD1 (phospholipase D1)
- PLD2 (phospholipase D2)
- PLD3 (phospholipase D family member 3)
- PLD4 (phospholipase D family member 4)
- PLD6 (phospholipase D family member 6)
- PLSCR1 (phospholipid scramblase 1)
- PLSCR2 (phospholipid scramblase 2)
- PLSCR3 (phospholipid scramblase 3)
- PLSCR4 (phospholipid scramblase 4)
- PLSCR5 (phospholipid scramblase family member 5)
- PLTP (phospholipid transfer protein)
- PNPLA6 (patatin like domain 6, lysophospholipase)
- PTDSS1 (phosphatidylserine synthase 1)
- SCGB1A1 (secretoglobin family 1A member 1)
- SGMS1 (sphingomyelin synthase 1)
- SGMS2 (sphingomyelin synthase 2)

Link: http://www.hmdb.ca/metabolites/HMDB07914
